# non-proteinogenic amino acid metabolic process

Organism: Homo sapiens
Source: Harmonizome dataset GO Biological Process Annotations 2025
Set type: biological process
Association: gene-biological process associations from curated gene annotations
Measurement: association by literature curation

Genes (19):
- AADAT (aminoadipate aminotransferase)
- ABAT (4-aminobutyrate aminotransferase)
- ASS1 (argininosuccinate synthase 1)
- DAOA (D-amino acid oxidase activator)
- DDAH1 (dimethylarginine dimethylaminohydrolase 1)
- DDAH2 (DDAH family member 2, ADMA-independent)
- DPEP1 (dipeptidase 1)
- GNMT (glycine N-methyltransferase)
- KMO (kynurenine 3-monooxygenase)
- KYAT1 (kynurenine aminotransferase 1)
- KYAT3 (kynurenine aminotransferase 3)
- LOC102724560 (cystathionine beta-synthase like)
- MMUT (methylmalonyl-CoA mutase)
- MTHFR (methylenetetrahydrofolate reductase)
- MTR (5-methyltetrahydrofolate-homocysteine methyltransferase)
- MTRR (5-methyltetrahydrofolate-homocysteine methyltransferase reductase)
- NOX4 (NADPH oxidase 4)
- PM20D1 (peptidase M20 domain containing 1)
- SLC25A2 (solute carrier family 25 member 2)

Link: http://amigo.geneontology.org/amigo/term/GO:0170041
